GO term: positive regulation of polyamine transmembrane transport
Species: Gallus gallus
Database: Gene Ontology annotations
Description: Any process that activates or increases the frequency, rate or extent of polyamine transmembrane transport.
Identifier: GO:1902269
Synonyms: up regulation of polyamine transmembrane transport; up-regulation of polyamine transmembrane transport; upregulation of polyamine transmembrane transport
Parent terms: is a positive regulation of transmembrane transport; is a regulation of polyamine transmembrane transport
Regulates: positively regulates polyamine transmembrane transport
Aspect: biological process
Evidence codes: IBA biological aspect of ancestor; IEA electronic annotation

Genes annotated directly (1):
- AZIN1 (antizyme inhibitor 1): involved in, IBA; IEA
